# negative regulation of G2/M transition of mitotic cell cycle (GO:0010972)

Organism: Homo sapiens
Source: miEAA, GO Annotations mature

microRNAs (2):
- hsa-miR-195-5p
- hsa-miR-19b-3p
